RBPMS (Homo sapiens): relations recorded in MSigDB transcription factor motif sets

RBPMS has its expression controlled by CEBPA; CEBPB; CUX1; ESRRA; GATA1; GATA3; GATA6; HNF4A; HSF1; HSF2; JUN; LEF1; LMO2; MAZ; NFE2; PITX2; ZBTB14.